# stomach fundus gastric gland

Organism: Mus musculus
Source: Alliance of Genome Resources curated wild-type expression
Aspect: anatomical structure

Genes expressed here (2):
- Pdgfa (platelet derived growth factor, alpha): (TS28, knock-in reporter) PMID:25166724
- Slc1a4 (solute carrier family 1 (glutamate/neutral amino acid transporter), member 4): (TS28, immunohistochemistry) PMID:15631009

Identifier: EMAPA:27161
Parent terms: part of stomach fundus mucosa
